Organism: Homo sapiens
Source: ChEA3 tissue library, prostate
Content: genes co-expressed with the factor in samples of this tissue

Co-expressed genes (300):
DEFB119, FATE1, PRM2, PRM1, TRPC5OS, DEFB123, MAGEB1, H2BC1, NR5A1, NXF3, SSTR3, SYCN, DPEP1, PRND, H2AC1, GATA4, TKTL1, CST9L, SERPINA5, PHF24, OOSP2, EPPIN-WFDC6, RTL9, TMEM229A, BOD1L2,
DCAF8L2, TKTL2, AKAP4, HSD17B3, DDX4, APOA1, MMD2, CLEC12B, KIAA1210, SUSD3, SNX33P1, HDGFL1, SMCP, DHH, SPATA8, FAM236A, DCAF12L1, DMRT1, HSF5, ACTL7B, WFDC6, H3-4, ACE2, GATA5, TUBA3C,
H2BC2P, IRGC, VSIG1, SUPT20HL2, RNF17, ZNRF4, TCEAL6, ACTL9, H4C6, INHA, LLNLF-136C3.1, TNP1, REEP1, MBNL3, ILDR2, SOX3, LAMC3, CETN1, H1-6, C16orf82, WT1, ACTRT2, PLXNC1, SOHLH1, SLC52A3,
DCAF4L2, CT47A1, RNASE1, UTF1, CHST3, PASD1, MYO7A, GLUD2, MRO, NDRG4, CAND2, C18orf63, PTGDS, CCDC42, LUZP4, MAGEB16, ANKRD7, PRPS2, CDH23, WIPF3, ISYNA1, TCEAL5, GPRC5B, MAGEB3, KEL,
ERBB4, CHODL, FBLN2, DCAF12L2, TMX4, KCNH2, CHPF, DPEP3, ACTL7A, CT47A6, ZNF536, ANKRD63, ANHX, STAR, SPOCK2, ZNF444P1, PHF7, DCAF4L1, ZPBP, FBXO21, GPC5, PIWIL2, MAGEB4, FAM133A, CILP,
ZNF516, ZNF711, NUDT10, DAZL, ADAD1, CLDN11, REG3G, CSDC2, SERPINF1, NPTX2, WNK3, TAF7L, AFF2, TRIM71, PLCD1, GSTA2, FBXO47, GSC2, LELP1, JCAD, RP5-862P8.2, CPNE5, CITED1, PLK5, LYZL1,
SPO11, HCN4, GAS7, GATM, KCNK13, NR6A1, LYZL6, PAK6, PGK2, AARD, SLC7A4, CMTM2, TRPS1, GPR37, PLAAT5, DLK1, C19orf84, SORT1, IGSF11, RP11-143H17.1, CLU, MED15P4, CYP26B1, FRMPD1, KLHL15,
AMH, KIF2B, MCF2, PSAPL1, TCP11, NOVA2, DUSP15, H2AC2P, PPP1R2C, ENTHD1, MAGEB2, ZBTB7C, AQP5, CELSR2, ENG, SLC30A3, GDF10, CD300LG, MARK2P17, LL0XNC01-16G2.1, LAMA2, SPMIP9, RASSF2, CFAP46, CT47B1,
CST3, PTCH1, CTSV, SYNE2, ZNF541, SLC27A6, RP11-1212A22.1, ARHGAP20, ESPN, CYP11A1, TGM4, SCN9A, PRR23A, PIWIL1, TPST2, KLHL4, GSTA1, SEPTIN6, PLP1, ANKS1A, SLC45A4, OBSL1, BBX, SLC4A5, SEMA6C,
PLPP7, MROH8, HS6ST1, PHYHIP, NUDT11, CXorf51B, NAP1L3, AL050303.12, ACSBG2, ANKRD30BL, ZNF280B, VWF, MPC1L, TMEM130, AP2A1, RBMXL2, SLC44A2, ALDH1A1, PRKACG, EPHA4, PWWP3B, SH3TC2, SOX30, LRRC24, GAS6,
RIMS4, ALG1L15P, POM121L12, SPACA1, CMTR1, ABCB10P3, CTC-559E9.9, MAMLD1, MTMR4, CENPVL3, FBXL19, TDRD9, PKD1P5, CARMIL1, CPAMD8, RBMXL3, PROK1, INF2, NYAP1, IGLL4P, SMOC1, ARHGEF10, RP11-353J17.3, AC126365.1, TOPAZ1,
GPC1, WNT6, CTC-559E9.12, NANOS2, DCTN1, LRP8, ST6GAL2, F10, DISP1, ZCCHC13, MMP15, SHROOM2, RBM46, MMP28, TPD52L3, TGIF2LY, ADORA1, KCNIP3, ADGRL3, MYO9B, REEP6, SCAP, TSPY17P, EPHB1, KIF26A

Transcription factor: TBX22 (T-box transcription factor 22)
